Organism: Homo sapiens
Source: CellMarker 2.0
Tissue: Liver
Condition: Cholangiocarcinoma

Marker genes (4):
- CAPG (capping actin protein, gelsolin like): experiment (PMID 33332768)
- CD9 (CD9 molecule): experiment (PMID 33332768)
- GPNMB (glycoprotein nmb): experiment (PMID 33332768)
- TREM2 (triggering receptor expressed on myeloid cells 2): experiment (PMID 33332768)

Cell type: Scar‐associated macrophage (SAM), Liver, Cholangiocarcinoma
Papers: A single cell atlas of the human liver tumor microenvironment. Molecular systems biology 2020 (PMID 33332768)
